mitochondria present in decreased numbers during G0
Schizosaccharomyces pombe, PomBase single-locus phenotype annotations

A physical cellular phenotype in which a cell contains fewer mitochondria than normal during G0 phase.

Identifier: FYPO:0003868
Synonyms: decreased number of mitochondria during G0; fewer mitochondria during G0; mitochondria present in decreased numbers during cell quiescence; mitochondria present in decreased numbers during quiescence; mitochondria present in reduced numbers during G0
Parent terms: is a abnormal subcellular component

Genes whose perturbation gives this phenotype (1):
- rpn12 (proteasome regulatory particle lid subunit RPN12): mts3-1 (unknown, Not assayed or wild type, microscopy) PMID:20133687
